# CSNK2A2 (casein kinase 2 alpha 2)

Organism: Homo sapiens
Source: KEA3, PTMsigDB library
Content: substrates from PTMsigDB

Substrates (10):
NKX3-1, CCNH, TYMS, HSF1, CDC37, CTNNB1, XRCC1, SRPK1, CSNK2B, SMC3
